Phenotype: Decreased urinary urate
Species: Homo sapiens
Database: Human Phenotype Ontology gene annotations
Description: Decreased concentration of urate in the urine.
Identifier: HP:0011935
Parent terms: is a Abnormality of urinary uric acid level

Genes with this phenotype in their diseases (4):
- MOCS1 (molybdenum cofactor synthesis 1): sulfite oxidase deficiency due to molybdenum cofactor deficiency type A (OMIM:252150)
- MOCS2 (molybdenum cofactor synthesis 2): sulfite oxidase deficiency due to molybdenum cofactor deficiency type B1 (OMIM:252160, 1/1)
- PNP (purine nucleoside phosphorylase): Purine nucleoside phosphorylase deficiency (ORPHA:760, very frequent); purine nucleoside phosphorylase deficiency (OMIM:613179, 1/1)
- UMOD (uromodulin): familial juvenile hyperuricemic nephropathy type 1 (OMIM:162000, 2/2)
